# stroke

Organism: Homo sapiens
Source: Harmonizome dataset GAD Gene-Disease Associations
Set type: disease
Association: gene-disease associations curated from genetic association studies
Measurement: genetic association by data aggregation from genome-wide association and other genetic association studies

An artery disease that is characterized by dysfunction of the blood vessels supplying the brain. (Human Disease Ontology, DOID_6713)

Genes (340):
ABCA9, ABLIM1, ACAN, ACAT1, ACE, ACSL1, ACTR1B, ADARB2, ADCY2, ADD1, ADGRG3, ADGRL3, ADSS2, AGER, AGT, AGTR1, AK5, ALOX5AP, ANG, ANGPT2, ANKRD6, ANO10, ANXA13, APC, APCDD1,
APEX1, APLNR, APOA1, APOE, APOH, ARSJ, ASIC2, ASTN2, ATP10A, ATP2A3, ATP2B2, ATP6V1G1, ATP8B4, ATXN1, BACH2, BAG3, BAIAP3, BCAN, BCAS3, BCAT1, BIVM, BLZF1, BMP8A, BRINP3, BRME1,
C4orf51, CA10, CABLES1, CACNA1C, CACNB2, CADPS2, CAMTA1, CAPN3, CD14, CD44, CDAN1, CDKAL1, CENPF, CHN2, CHORDC1, CMTM8, CNNM1, CNTN5, CNTNAP2, CNTNAP5, COBLL1, COL1A2, CPB2, CRAMP1, CREB3L2,
CRP, CRYBG1, CSMD1, CTTN, CUX1, DAAM1, DCDC2, DCLK1, DIP2A, DLG2, DNAH12, DNAJC1, DOCK1, DOCK2, DPP10, DSCAML1, DTL, DTNBP1, EBF1, EGLN3, EHF, ELK3, ELOVL7, ENG, EPHB1,
ERI3, ERN1, ESR1, ESR2, EXOSC3, F2, F5, FABP2, FCRL4, FGB, FGD4, FHIT, FMN2, FRMD4A, FRMPD1, GALNT12, GARIN1B, GATA2, GATA6, GCLC, GLRA1, GNB3, GOLM2, GP1BA, GPC5,
GPR156, GRIA1, GRIK4, GRM5, GUCY2D, HDAC9, HDC, HHLA2, HLF, HMCN1, HMGCR, HPSE2, HS2ST1, HS3ST4, ICAM1, IGSF5, IL1A, IL1RN, IL6, IMPA2, INSYN2B, INTS7, ITGA2B, ITGA6, ITGB2,
ITGB3, ITGB6, JAG2, JAKMIP3, KCNB1, KCNH1, KCNH5, KCNIP4, KCNK17, KCNQ3, KIAA1549, KIF26B, KIRREL3, KRT82, KRT83, KRT85, L3MBTL4, LDB2, LHCGR, LHFPL3, LOC285423, LPAL2, LPL, LTBP1, LY6E,
MAP3K20, MBD5, MELTF, METTL16, MGAT5, MICAL2, MINDY2, MMP1, MMP2, MMP3, MSH2, MTHFD1L, MTHFR, MTR, MTRR, MYO16, NAALADL2, NACC2, NALF1, NAV2, NBEA, NCF1, NDUFS7, NFIB, NFIC,
NFKBIA, NINJ2, NKAIN2, NKAIN3, NLRP1, NME7, NOC3L, NOL4, NOM1, NOS3, NOTCH3, NPPA, NRG1, NRG2, NSMCE2, NTM, NUDCD1, OR6X1, OTOG, P2RY12, PALLD, PAN3, PANK3, PAPSS1, PCCA,
PCNX2, PCSK2, PDE4B, PDE4D, PDK1, PDS5A, PDZRN4, PEPD, PHACTR2, PHF21A, PID1, PIP4K2A, PITPNC1, PLA2R1, PLAT, PLCB1, PLCE1, PLCG2, POGLUT2, PON1, PRKCH, PRKG1, PROX1, PSD3, PSMA6,
PSMD6, PSMF1, PTGS1, PTH2R, PTPRD, RALYL, RAP1GAP2, RBBP5, RBMS3, REEP5, REXO4, RIN2, RNASE4, RNF144A, RNF8, RPA1, RUNX1, RYR3, SAMD12, SCG2, SDC2, SEC24A, SELE, SERPINE1, SGCD,
SHB, SHF, SLC12A2, SLC24A2, SLC35D4, SLIT2, SMARCA2, SNRPN, SNX10, SNX29, SOBP, SP4, SPAG16, SPATA13, SPHKAP, SPTB, SPTY2D1, SRGAP3, SRP19, SSBP3, STAB2, STARD9, STON1-GTF2A1L, TAF4, TAF5L,
TBC1D1, TBC1D16, TBC1D20, TBXAS1, TEAD3, TEK, TENM4, TESPA1, TEX101, TGM6, THSD7B, TMEM105, TMEM245, TMEM87A, TNF, TNFAIP1, TNMD, TRABD2A, TRIM8, TRPC4, TRPM3, TTC23, TTLL8, TYW1B, UBASH3B,
UBR3, USP49, VAMP3, VAT1L, VCAM1, VIT, VKORC1, VWF, WDR72, ZC2HC1B, ZDHHC13, ZNF23, ZNF555, ZNF804B, ZNF831
